Cell type: T cell, Pancreas, Pancreatic Cancer
Species: Mus musculus
Database: CellMarker 2.0
Cell Ontology: CL:0000084
Papers: Extrinsic KRAS Signaling Shapes the Pancreatic Microenvironment Through Fibroblast Reprogramming. Cellular and molecular gastroenterology and hepatology 2022 (PMID 35245687)
Tissue: Pancreas
Condition: Pancreatic Cancer

Marker genes (1):
- Cd3e (CD3 antigen, epsilon polypeptide): reported as CD3; experiment (PMID 35245687)
